# GALC

Organism: Homo sapiens
Source: Enrichr library BioPlex 2017
Set type: proteins that physically interact with the named protein or belong to its complex
Resource: http://bioplex.hms.harvard.edu/

Genes (10):
CST7, OTUD6B, EEF2KMT, TMEM51, GTF2H2C_2, IKZF1, NCOA5, CLEC11A, ESS2, TRMT11
